VANADIUM
Homo sapiens, DSigDB

Evidence: text mining of abstracts

Genes named with it (14):
- ALB (albumin): PMID 20846109, 23823277, 22476413, 21434616, 19947643
- ATP1B1 (ATPase Na+/K+ transporting subunit beta 1): PMID 25007441, 20206439, 21231969, 22850106, 22031844
- ATP8A2 (ATPase phospholipid transporting 8A2): PMID 23636581, 23500712, 22012168, 23306434, 25036378
- CASP3 (caspase 3): PMID 24053958, 21960355, 22472041, 23760674, 24233155, 21807000
- CFB (complement factor B): PMID 24144326, 23851613, 23685848, 21741816, 21714270, 22843719
- CYLD (CYLD lysine 63 deubiquitinase): PMID 23581295, 21504226, 24688438, 24177752, 23341302, 24206168
- F3 (coagulation factor III, tissue factor): PMID 24136403, 23959272, 20846109, 24090437, 21842199, 21434616
- GPX1 (glutathione peroxidase 1): PMID 21882068, 22134893, 21809051, 21513564, 22678714, 24777843
- IL2 (interleukin 2): PMID 21409474, 21409474, 20532669, 22116680, 22116680, 21046277
- IL6 (interleukin 6): PMID 22116680, 22116680, 20447856, 20447856, 22270623, 22270623
- INS (insulin): PMID 20846114, 21514809, 23466606, 20627316, 24136403, 20927436
- PTPN1 (protein tyrosine phosphatase non-receptor type 1): PMID 20617368, 21864810, 20957214, 20957214, 22864521, 22864521
- ROS1 (ROS proto-oncogene 1, receptor tyrosine kinase): PMID 23589029, 20237879, 21721017, 23876231, 20402656, 23306434
- SLC7A1 (solute carrier family 7 member 1): PMID 22134893, 21809051, 21513564, 24511298, 22007153, 22678714
